Transcription factor: ZNF800 (zinc finger protein 800)
Species: Homo sapiens
Database: ChEA3 tissue library, urinary
Content: genes co-expressed with the factor in samples of this tissue

Co-expressed genes (300):
VCPIP1, NIPBL, ARHGAP5, CDK13, AFF4, COG5, HECTD1, RNF111, UBR5, RC3H1, RFX7, ATAD2B, ARFGEF1, RALGAPA1, KDM7A, TRIP12, EEA1, USP15, TNRC6B, UBR1, BIRC6, KMT2C, ZCCHC2, ZNF407, USP34,
RP11-16E23.4, TUT7, ZBED6, RB1CC1, DPP8, ERBIN, SBNO1, JMJD1C, FNIP1, RELCH, FEM1C, MKLN1, RP11-274B21.1, WDR20, CCSER2, CLOCK, ELF1, DENND4A, SNX13, BRWD3, LRRTM2, CCDC186, PCF11, ARID2, PSME4,
AKAP11, ANKRD17, ASH1L, ZNF292, ITSN2, RASA2, NF1, CEP350, RALGAPB, JAK2, ITCH, APC, KMT2E, SLK, ARAP2, UBR4, WAPL, ZFC3H1, NCOA2, RP1-37M3.8, TRIP11, KPNA4, ZNF106, EMSY, LRRN3,
STRN, USF3, UBE4A, TCF20, CDK12, EDEM3, RP11-393I2.2, SUPT16HP1, EVI5, NUFIP2, KAT6A, MBNL1, SCAF11, AC006042.8, MYCBP2, PHF20L1, MED13, DICER1, DNAJC13, INO80D, LCOR, MAP3K2, ACAP2, CHD9, PPP4R3A,
CTD-2623N2.3, FRYL, TET2, RP3-509L4.3, SMCHD1, LNPEP, CHD2, VPS13D, PAN3, PUM2, LATS1, ANKIB1, PIK3CA, RP11-55K22.2, TLK1, TULP4, NCOA3, BMPR2, PPP1R12A, IQGAP1, COG3, PBRM1, HERC1, OMG, MAP4K5,
BRAP, RP11-420A21.1, SETD2, AHR, VPS13B, RP11-176H8.1, STXBP5, GAPVD1, ERCC6, ZNF654, ZNF236, KDM5A, ZNF460, PURA, MSL2, TBK1, ZC3H12C, ASXL2, BLTP1, TNKS2, RPS3P2, RC3H2, EPC2, SAMD12, MBNL2,
VPS54, STRN3, ZNF644, SETX, CSNK1G3, RNF169, REV1, LARP4P, BRAF, MGA, RAPGEF6, KLHL28, R3HCC1L, VPS13C, NFAT5, SOS1, SOS2, MLLT10, ARL4AP1, HIPK1, KRIT1, SMC5, GPR22, ATP7A, UBR3,
KRABD5, SLMAP, AP004289.2, SPAG9, ETV6, HUWE1, RP11-351O1.4, SP3, TRPM7, HIVEP1, PPP2R5E, GDAP2, TCP11L2, KMT2A, ENTPD7, HELZ, TNPO1P1, PURB, UBN2, ARHGAP32, TSC22D2, EIF4G2, NDEL1, HECA, AL109923.1,
CD2AP, PHACTR2, DGKA, EEF1DP3, SMG1, RAB22A, SP1, UBE2W, ARID1B, MTHFD1P1, ATP11B, ZNF233, RPL9P30, SEC24B, BLTP3B, RP11-293A21.2, TPP2, ARFGEF2, SACK1B, LNX2, BPTF, BRD10, KATNBL1, JMY, MFSD6,
RASA1, SEC24A, RREB1, BTAF1, HNRNPRP1, DENND1B, MLH3, DOP1A, INSYN2A, DNAJC3, SMARCE1P1, ROCK2, OXR1, IPMK, MON2, GVINP1, FBXO11, INTS6, RP11-56B16.1, NCOA6, RP11-160A9.3, RUFY2, RABGAP1L, CDC42P1, PARP8,
AP1G1, IDE, LARP4B, DAPP1, BNIP2, TANC2, HSPA9P1, POGLUT2P1, NIPAL2, FAM120C, ATP2A2, TRAF6, ELK4, RP11-74D7.1, AC002553.4, FOXP1, INO80, MARK3, CNOT6L, NDUFS5P1, DDX18P1, ZNF148, RP11-424M22.1, ANKHD1, KIF16B,
RP11-177N22.2, SLF2, RP11-22B10.3, WDR7, BTBD7, EP300, PIP5K1P1, AGO2, HSPD1P10, AGFG1, LRBA, CRYBG3, RP11-57K17.1, CAMSAP2, ZNF107, UBR2, ARF1P2, PIKFYVE, RESF1, FBXO38, BICRAL, DOCK9, RP11-697N18.1, XKR6, PDS5A
